Organism: Homo sapiens
Source: Alliance of Genome Resources disease annotations
Evidence codes: IAGP association of genotype and phenotype; IEA electronic annotation

Associated genes (1):
- TTN (titin): implicated, IAGP | implicated via orthology, IEA based on Ttn (Mmu)

Disease: tibial muscular dystrophy
A distal myopathy that is characterized by autosomal dominant inheritance of late-onset muscular dystrophy beginning in the anterior compartment of the legs that has material basis in heterozygous mutation in the gene encoding the giant skeletal muscle protein titin (TTN) on chromosome 2q31.
Identifier: DOID:0111078
Synonyms: distal titinopathy; Finnish Markesbery muscular dystrophy; Finnish tibial muscular dystrophy; tardive tibial muscular dystrophy; tibial muscular dystrophies; TMD
Parent terms: is a autosomal dominant disease; is a distal myopathy
